# NVP-BHG712 isomer (part 1 of 3)

Organism: Homo sapiens
Source: Probes & Drugs

Targets (1812):
- WASF2: biochemical pActivity 5.07
- PDAP1: biochemical pActivity 4.17
- UBA1: biochemical pActivity 7.03
- EIF3L: biochemical pActivity 7.15
- FABP5: biochemical pActivity 6.45
- PLK1: biochemical pActivity 4.04
- RAP2C: biochemical pActivity 5.72
- CARS1: biochemical pActivity 4.79
- CARHSP1: biochemical pActivity 5.52
- RPL6: biochemical pActivity 4.18
- SEPTIN2 (septin 2): biochemical pActivity 4.39
- ETFB: biochemical pActivity 4.78
- FASTKD4: biochemical pActivity 7.01
- S100A10: biochemical pActivity 6.42
- THEM6: biochemical pActivity 7.21
- EIF6: biochemical pActivity 6.65
- RAB5C: biochemical pActivity 4.86
- ZC3H11A: biochemical pActivity 5.41
- AKAP8L: biochemical pActivity 5.8
- HNRNPM: biochemical pActivity 4.87
- ATP5MF: biochemical pActivity 8.7
- ITPA: biochemical pActivity 8.2
- DDX1: biochemical pActivity 7.58
- HBG1: biochemical pActivity 6.48
- ZC3HAV1: biochemical pActivity 7.32
- PSMB3: biochemical pActivity 7.18
- NUP155: biochemical pActivity 6.71
- PGD: biochemical pActivity 6.88
- RPS6KA4: biochemical pActivity 7.02
- NDUFAF2: biochemical pActivity 4.91
- LUC7L2: biochemical pActivity 5.37
- PSMB6: biochemical pActivity 5.57
- VMA21 (vacuolar ATPase assembly factor VMA21): biochemical pActivity 5.56
- CCNT2: biochemical pActivity 7.25
- DYNC1LI1: biochemical pActivity 6.05
- LRRC59: biochemical pActivity 8.09
- HBZ: biochemical pActivity 6.28
- HSPA4: biochemical pActivity 7.11
- SMARCB1: biochemical pActivity 8.03
- SCD5: biochemical pActivity 8.89
- ARHGEF2: biochemical pActivity 7.32
- CLPTM1: biochemical pActivity 7.56
- SYVN1: biochemical pActivity 8.13
- CTSB: biochemical pActivity 4.74
- PARK7: biochemical pActivity 7.26
- CDC42BPA: biochemical pActivity 7.55
- PTGES3: biochemical pActivity 4.06
- GOLGA2: biochemical pActivity 6.69
- RBBP4: biochemical pActivity 6.34
- RPS19 (ribosomal protein S19): biochemical pActivity 6.7
- PRKACB: biochemical pActivity 8.49
- ELP1: biochemical pActivity 7.05
- MAP4K1: biochemical pActivity 6.62
- NNT: biochemical pActivity 8.25
- SEC61G: biochemical pActivity 5.5
- PPP2R2A: biochemical pActivity 6.42
- SART3: biochemical pActivity 4.17
- VGF: biochemical pActivity 5.58
- ECH1: biochemical pActivity 7.4
- AFF1: biochemical pActivity 5.89
- RPS17: biochemical pActivity 5.75
- KTN1: biochemical pActivity 6.33
- ACAA2: biochemical pActivity 8.5
- TMEM14C: biochemical pActivity 6.95
- ATP5PD: biochemical pActivity 7.25
- NUP188: biochemical pActivity 6.66
- HSD17B4: biochemical pActivity 6.07
- PRKCI: biochemical pActivity 5.87
- MAP3K6: biochemical pActivity 5.17
- YES1: biochemical pActivity 5.83
- THOC2: biochemical pActivity 5.69
- COG1: biochemical pActivity 4.16
- SNAP29: biochemical pActivity 4.67
- EPDR1: biochemical pActivity 7.94
- PDXK (pyridoxal kinase): biochemical pActivity 5.92
- NUP50: biochemical pActivity 7.3
- HPRT1: biochemical pActivity 4.22
- HNRNPA2B1: biochemical pActivity 7.94
- RPN1: biochemical pActivity 7.41
- H1-2 (H1.2 linker histone, cluster member): biochemical pActivity 8.05
- DDX39B: biochemical pActivity 6.02
- CNTN1: biochemical pActivity 7.42
- TOMM34: biochemical pActivity 7.66
- UBE3C: biochemical pActivity 7.08
- USP7: biochemical pActivity 7.31
- PRKCB: biochemical pActivity 6.16
- DYNC1I2: biochemical pActivity 8.62
- TUBA1C: biochemical pActivity 5.07
- PGRMC2: biochemical pActivity 8.27
- FSCN1 (fascin actin-bundling protein 1): biochemical pActivity 6.46
- CORO1C: biochemical pActivity 4.84
- EEF1A2: biochemical pActivity 6.38
- DLAT: biochemical pActivity 7.26
- ANXA6: biochemical pActivity 7.49
- LMAN1: biochemical pActivity 4.5
- EPHB2: biochemical pActivity 5.49; cellular pActivity 6.2
- AP2S1: biochemical pActivity 7.75
- G3BP2: biochemical pActivity 5.84
- NCSTN: biochemical pActivity 6.31
- TMED7: biochemical pActivity 5.67
- TNIK: biochemical pActivity 7.12
- NEFM: biochemical pActivity 6.34
- PDIA4: biochemical pActivity 7.24
- MRPS9: biochemical pActivity 5.33
- TMEM205: biochemical pActivity 5.08
- VAPB: biochemical pActivity 8.26
- CPSF6: biochemical pActivity 6.46
- RBM15: biochemical pActivity 4.64
- PELP1: biochemical pActivity 6.54
- UBQLN1: biochemical pActivity 9.22
- ALDH16A1: biochemical pActivity 6.54
- FUBP3: biochemical pActivity 5.51
- HSPA1B: biochemical pActivity 5.84
- SPCS2 (signal peptidase complex subunit 2): biochemical pActivity 5.53
- EPHB4: biochemical pActivity 5.95; cellular pActivity 5.78
- EPB41L2: biochemical pActivity 6.47
- RAB6A (RAB6A, member RAS oncogene family): biochemical pActivity 6.27
- HSPA4L: biochemical pActivity 4.14
- MTDH (metadherin): biochemical pActivity 5.17
- LYPLA1: biochemical pActivity 9.33
- PRKACG: biochemical pActivity 7.15
- TEC: biochemical pActivity 7.93
- PSMC1: biochemical pActivity 8.32
- TIMCC: biochemical pActivity 5.47
- HM13: biochemical pActivity 4.97
- ABCF1 (ATP binding cassette subfamily F member 1): biochemical pActivity 4.15
- NUP205: biochemical pActivity 5.93
- TBCD: biochemical pActivity 8.27
- AP2B1: biochemical pActivity 6.48
- WDR36: biochemical pActivity 5.95
- RPS25: biochemical pActivity 6.7
- MPST: biochemical pActivity 4.26
- SIGMAR1: biochemical pActivity 6.22
- NTPCR: biochemical pActivity 7.24
- CKAP4: biochemical pActivity 6.76
- RPL17: biochemical pActivity 4.8
- MRPL11 (mitochondrial ribosomal protein L11): biochemical pActivity 7.12
- WDR82: biochemical pActivity 7.33
- TSN: biochemical pActivity 9.0
- ASS1: biochemical pActivity 7.24
- TRAM1: biochemical pActivity 6.44
- PCMT1: biochemical pActivity 6.41
- PIP4K2A: biochemical pActivity 4.1
- CHMP4B: biochemical pActivity 5.58
- PPIF: biochemical pActivity 4.95
- MMAB: biochemical pActivity 6.42
- GTF2E2: biochemical pActivity 6.21
- NUDT21: biochemical pActivity 5.83
- ENDOD1: biochemical pActivity 6.61
- RABL6: biochemical pActivity 6.81
- RBM3: biochemical pActivity 5.03
- NDUFB7: biochemical pActivity 5.15
- MAP4K2: biochemical pActivity 7.86
- NPEPPS: biochemical pActivity 7.04
- CAMK2D: biochemical pActivity 8.11
- COG4: biochemical pActivity 7.66
- BPNT1: biochemical pActivity 8.05
- LMNB1 (lamin B1): biochemical pActivity 6.38
- TRA2B: biochemical pActivity 6.27
- FASTKD1: biochemical pActivity 6.77
- MCM3: biochemical pActivity 7.54
- MAP3K3: biochemical pActivity 7.62
- KARS1: biochemical pActivity 5.75
- RAB10: biochemical pActivity 5.13
- COQ8A: biochemical pActivity 5.12
- EIF2S1: biochemical pActivity 7.11
- SRRT: biochemical pActivity 5.89
- ULK1: biochemical pActivity 6.43
- RARS1: biochemical pActivity 6.35
- OSGEP: biochemical pActivity 5.09
- PFN1: biochemical pActivity 5.4
- CLK1: biochemical pActivity 9.65
- CLINT1: biochemical pActivity 6.78
- PRKAG2: biochemical pActivity 7.58
- WDR33: biochemical pActivity 7.47
- BRI3BP: biochemical pActivity 5.0
- MRE11: biochemical pActivity 4.83
- DYNC1LI2: biochemical pActivity 7.55
- MGST1: biochemical pActivity 5.42
- SNRPD1: biochemical pActivity 7.67
- NLK: biochemical pActivity 7.79
- ATG13: biochemical pActivity 6.05
- PPIA: biochemical pActivity 5.69
- LMNA: biochemical pActivity 5.62
- PHKB: biochemical pActivity 6.42
- RPS7 (ribosomal protein S7): biochemical pActivity 5.16
- CNOT12: biochemical pActivity 7.25
- CYBA: biochemical pActivity 5.14
- UACA: biochemical pActivity 5.79
- ITGB2: biochemical pActivity 7.62
- PTCD3: biochemical pActivity 4.72
- NUDT5: biochemical pActivity 5.11
- HSD17B12: biochemical pActivity 8.27
- TRAFD1: biochemical pActivity 4.56
- RAB1A: biochemical pActivity 5.73
- PRRC2A: biochemical pActivity 7.19
- XPO6: biochemical pActivity 6.18
- CUL1: biochemical pActivity 8.29
- PCNA: biochemical pActivity 6.3
- ECHS1: biochemical pActivity 6.74
- NDUFA13: biochemical pActivity 8.23
- ATAD3A: biochemical pActivity 5.1
- ACTR2: biochemical pActivity 4.77
- SNRPB2: biochemical pActivity 7.02
- ALG8: biochemical pActivity 4.14
- LRRFIP1: biochemical pActivity 6.64
- CWC15: biochemical pActivity 4.1
- ERO1A: biochemical pActivity 6.48
- SLC35E1: biochemical pActivity 4.26
- RPS6: biochemical pActivity 7.21
- PGRMC1: biochemical pActivity 4.63
- DDX5: biochemical pActivity 7.8
- SLC25A6: biochemical pActivity 6.91
- CCT4: biochemical pActivity 4.57
- PICALM: biochemical pActivity 4.55
- KYAT3: biochemical pActivity 7.82
- CYFIP1: biochemical pActivity 5.56
- PDCD11: biochemical pActivity 7.14
- PPP1R1B: biochemical pActivity 4.88
- CALM1: biochemical pActivity 6.67
- HYPK: biochemical pActivity 7.72
- HSPE1: biochemical pActivity 7.12
- MTPN: biochemical pActivity 4.26
- DLD: biochemical pActivity 4.97
- PTPN1: biochemical pActivity 7.31
- DHPS: biochemical pActivity 4.29
- RPL27A: biochemical pActivity 4.78
- CCT6A: biochemical pActivity 6.17
- EIF4G1: biochemical pActivity 7.11
- SSR1: biochemical pActivity 4.8
- CNOT9: biochemical pActivity 7.54
- PDIA5: biochemical pActivity 4.98
- HSPA1A: biochemical pActivity 5.84
- SLC7A5: biochemical pActivity 5.92
- SNRPA1 (small nuclear ribonucleoprotein polypeptide A'): biochemical pActivity 6.96
- PXMP4: biochemical pActivity 5.64
- PRPF40A (pre-mRNA processing factor 40A): biochemical pActivity 7.87
- DSTN: biochemical pActivity 5.76
- PLIN3: biochemical pActivity 7.04
- NDUFAF4: biochemical pActivity 5.74
- RAD23B: biochemical pActivity 4.83
- CKMT1A: biochemical pActivity 8.0
- CLTA: biochemical pActivity 7.18
- TXN: biochemical pActivity 4.94
- NCKAP1 (NCK associated protein 1): biochemical pActivity 5.81
- CALR: biochemical pActivity 4.61
- MARCKS: biochemical pActivity 4.24
- POR: biochemical pActivity 4.46
- DNPH1: biochemical pActivity 5.86
- IMPA1: biochemical pActivity 4.92
- SAMHD1: biochemical pActivity 4.89
- EXOSC4: biochemical pActivity 5.9
- MLLT1: biochemical pActivity 6.38
- INPPL1: biochemical pActivity 6.31
- EWSR1 (EWS RNA binding protein 1): biochemical pActivity 4.93
- NAT10: biochemical pActivity 6.63
- RPL27: biochemical pActivity 7.32
- RTCB: biochemical pActivity 7.42
- PSMD3: biochemical pActivity 7.71
- ACAD10: biochemical pActivity 6.38
- SMARCC2: biochemical pActivity 8.24
- XRCC5: biochemical pActivity 4.99
- RPS3 (ribosomal protein S3): biochemical pActivity 7.39
- LIMK1: biochemical pActivity 6.04
- GHITM: biochemical pActivity 7.72
- EEA1 (early endosome antigen 1): biochemical pActivity 4.59
- ALDH1B1: biochemical pActivity 8.14
- PKMYT1: biochemical pActivity 7.21
- TELO2: biochemical pActivity 9.5
- IPO11: biochemical pActivity 9.09
- ALDH1A1: biochemical pActivity 4.17
- HNRNPH3: biochemical pActivity 4.84
- UFL1: biochemical pActivity 7.78
- ATXN2L: biochemical pActivity 4.99
- PDCD6 (programmed cell death 6): biochemical pActivity 6.0
- ZP1: biochemical pActivity 5.37
- BROX: biochemical pActivity 7.31
- ACSL4: biochemical pActivity 4.97
- GLO1: biochemical pActivity 4.92
- PSMB2: biochemical pActivity 7.27
- EXOSC5 (exosome component 5): biochemical pActivity 4.74
- COPA: biochemical pActivity 6.19
- RPL18: biochemical pActivity 6.97
- HNRNPUL1: biochemical pActivity 5.59
- SNRPD3: biochemical pActivity 8.37
- TIAL1: biochemical pActivity 8.96
- MYL4: biochemical pActivity 7.44
- MACF1: biochemical pActivity 7.63
- HCFC1: biochemical pActivity 7.28
- RIF1 (replication timing regulatory factor 1): biochemical pActivity 5.46
- MGST3: biochemical pActivity 4.37
- NCAPD2: biochemical pActivity 7.54
- TESK2: biochemical pActivity 8.46
- ELOVL1: biochemical pActivity 6.51
- CYC1: biochemical pActivity 7.53
- TMED2: biochemical pActivity 4.49
- PARP1: biochemical pActivity 7.08
- TBC1D15 (TBC1 domain family member 15): biochemical pActivity 4.58
- CCDC47: biochemical pActivity 4.39
- PABPC1: biochemical pActivity 4.97
- IARS2: biochemical pActivity 6.11
- RPL10A: biochemical pActivity 5.05
- PSMB1: biochemical pActivity 4.11
- RPA3: biochemical pActivity 4.98
- VPS35: biochemical pActivity 7.59
- MYADM: biochemical pActivity 5.04
- MARS1: biochemical pActivity 5.18
- NBAS: biochemical pActivity 4.66
- PSMD11 (proteasome 26S subunit, non-ATPase 11): biochemical pActivity 6.84
- BMP2K: biochemical pActivity 7.14
- BZW1: biochemical pActivity 5.59
- NME1: biochemical pActivity 5.7
- NCBP1: biochemical pActivity 5.75
- UGP2: biochemical pActivity 4.23
- CACYBP: biochemical pActivity 6.3
- ANXA4: biochemical pActivity 4.8
- GSK3B: biochemical pActivity 8.08
- XPO1: biochemical pActivity 5.35
- DNAJB11: biochemical pActivity 4.62
- ANXA5: biochemical pActivity 7.28
- PIK3C3: biochemical pActivity 4.58
- KHDRBS1: biochemical pActivity 5.02
- IPO8: biochemical pActivity 4.59
- DCTD: biochemical pActivity 7.37
- PIGT: biochemical pActivity 6.27
- RARS2: biochemical pActivity 8.48
- PRKACA: biochemical pActivity 7.52
- LMAN2: biochemical pActivity 4.91
- DNM1L: biochemical pActivity 4.37
- FLT3: biochemical pActivity 5.05
- AIFM1: biochemical pActivity 6.74
- HDGF: biochemical pActivity 4.91
- WEE1: biochemical pActivity 5.78
- SUCLG2: biochemical pActivity 7.75
- UBE2L3: biochemical pActivity 6.5
- PTBP1: biochemical pActivity 4.74
- RNF10: biochemical pActivity 4.78
- PPA1: biochemical pActivity 5.88
- SLC35A1: biochemical pActivity 5.4
- ALDH18A1: biochemical pActivity 4.38
- MPHOSPH6: biochemical pActivity 8.14
- PYGL: biochemical pActivity 5.24
- EPHA1: biochemical pActivity 5.74; cellular pActivity 4.77
- SMC1A (structural maintenance of chromosomes 1A): biochemical pActivity 8.91
- FN3KRP (fructosamine 3 kinase related protein): biochemical pActivity 7.84
- TMEM161A: biochemical pActivity 6.36
- EDF1: biochemical pActivity 5.84
- PPM1F (protein phosphatase, Mg2+/Mn2+ dependent 1F): biochemical pActivity 4.28
- GOT2: biochemical pActivity 4.88
- PHB1: biochemical pActivity 5.71
- SHROOM3: biochemical pActivity 6.34
- HEATR1: biochemical pActivity 5.45
- PSMD9: biochemical pActivity 7.05
- LTN1: biochemical pActivity 6.12
- RET: biochemical pActivity 8.56
- TBL1XR1: biochemical pActivity 8.27
- MNS1 (meiosis specific nuclear structural 1): biochemical pActivity 6.45
- DBH: biochemical pActivity 5.52
- STAT3: biochemical pActivity 6.02
- STT3A: biochemical pActivity 8.01
- DDX42: biochemical pActivity 4.04
- MTHFD1: biochemical pActivity 7.06
- DARS1: biochemical pActivity 5.17
- FAM162A: biochemical pActivity 4.83
- DHX15: biochemical pActivity 4.64
- PPME1: biochemical pActivity 7.33
- GARS1: biochemical pActivity 4.75
- TPR: biochemical pActivity 5.11
- HVCN1: biochemical pActivity 4.08
- LRRC47: biochemical pActivity 8.04
- CCT3: biochemical pActivity 7.05
- MT-ND4: biochemical pActivity 6.19
- ACTN4: biochemical pActivity 6.92
- CDIPT: biochemical pActivity 7.24
- HIGD1A: biochemical pActivity 6.29
- SRC: biochemical pActivity 5.88
- EIF3B: biochemical pActivity 8.71
- GTPBP4: biochemical pActivity 6.23
- STAT5A: biochemical pActivity 8.37
- AUP1 (AUP1 lipid droplet regulating VLDL assembly factor): biochemical pActivity 5.21
- PFDN1: biochemical pActivity 6.78
- DBN1: biochemical pActivity 6.3
- CDK17: biochemical pActivity 6.92
- MCU: biochemical pActivity 6.48
- SUCLA2 (succinate-CoA ligase ADP-forming subunit beta): biochemical pActivity 5.62
- RPS13 (ribosomal protein S13): biochemical pActivity 8.18
- TUBB6: biochemical pActivity 5.33
- SRSF7 (serine and arginine rich splicing factor 7): biochemical pActivity 6.59
- TP53RK: biochemical pActivity 6.32
- CHCHD3 (coiled-coil-helix-coiled-coil-helix domain containing 3): biochemical pActivity 7.84
- EPB41: biochemical pActivity 8.11
- APRT: biochemical pActivity 7.88
- PAIP1: biochemical pActivity 8.49
- CSNK1G1 (casein kinase 1 gamma 1): biochemical pActivity 5.53
- NQO2: biochemical pActivity 5.38
- LGALS1: biochemical pActivity 4.89
- SCLY: biochemical pActivity 6.05
- CLNS1A: biochemical pActivity 5.08
- ITGB1: biochemical pActivity 5.49
- PKN3: biochemical pActivity 5.76
- TMEM33: biochemical pActivity 8.28
- CANX: biochemical pActivity 5.02
- BUB1: biochemical pActivity 7.08
- COX15: biochemical pActivity 4.5
- AKR1B1: biochemical pActivity 7.4
- WIZ: biochemical pActivity 5.23
- NXF1: biochemical pActivity 7.74
- SS18L2: biochemical pActivity 8.2
- DECR1: biochemical pActivity 4.98
- ATP1B3: biochemical pActivity 7.31
- DNAJC5: biochemical pActivity 4.08
- PRDX4: biochemical pActivity 7.52
- ATP5MK: biochemical pActivity 7.09
- DLST: biochemical pActivity 5.73
- GSK3A: biochemical pActivity 7.35
- BSG: biochemical pActivity 5.24
- ABL2: biochemical pActivity 6.17
- AKR1C1: biochemical pActivity 7.28
- SFPQ: biochemical pActivity 4.82
- CKS1B (CDC28 protein kinase regulatory subunit 1B): biochemical pActivity 6.39
- TUFM: biochemical pActivity 4.49
- MTCH2: biochemical pActivity 6.88
- RAE1: biochemical pActivity 8.15
- TNPO1: biochemical pActivity 6.33
- GEMIN4: biochemical pActivity 5.36
- TMEM120A: biochemical pActivity 6.19
- PSMD1: biochemical pActivity 5.36
- ACP1: biochemical pActivity 7.4
- TOR1AIP1: biochemical pActivity 6.53
- GGCT: biochemical pActivity 4.36
- CBR3: biochemical pActivity 5.02
- CLASP1: biochemical pActivity 4.86
- WARS1: biochemical pActivity 4.52
- CLK2: biochemical pActivity 5.36
- NDUFA10: biochemical pActivity 7.95
- H1-4: biochemical pActivity 5.29
- EGFR: biochemical pActivity 6.77
- B2M (beta-2-microglobulin): biochemical pActivity 4.75
- IRF2BP2: biochemical pActivity 7.08
- HSP90AA1: biochemical pActivity 4.48
- TAP2: biochemical pActivity 7.06
- COX6C: biochemical pActivity 7.92
- DGAT1 (diacylglycerol O-acyltransferase 1): biochemical pActivity 8.29
- SACK1B: biochemical pActivity 6.6
- PSMB7: biochemical pActivity 6.59
- CPT1A: biochemical pActivity 7.17
- TBCB: biochemical pActivity 5.5
- MT-ND1: biochemical pActivity 6.51
- AP2A1: biochemical pActivity 5.36
- ATXN2: biochemical pActivity 6.11
- UPF1: biochemical pActivity 7.62
- CTTN: biochemical pActivity 4.76
- PTK6: biochemical pActivity 4.48
- HNRNPD: biochemical pActivity 7.57
- IQGAP1: biochemical pActivity 7.45
- HACL2: biochemical pActivity 5.0
- MDN1: biochemical pActivity 7.32
- DIAPH1: biochemical pActivity 5.84
- DERA: biochemical pActivity 5.62
- RIPK3: biochemical pActivity 5.25
- ZYX: biochemical pActivity 4.68
- LYN: biochemical pActivity 4.52
- NIPSNAP1: biochemical pActivity 6.07
- NAA50: biochemical pActivity 5.76
- MSMO1: biochemical pActivity 6.42
- FER: biochemical pActivity 8.1
- GNAI3: biochemical pActivity 6.41
- SIK2: biochemical pActivity 5.37
- VPS28 (VPS28 subunit of ESCRT-I): biochemical pActivity 5.1
- ADCK1: biochemical pActivity 7.24
- ERAP1: biochemical pActivity 5.07
- ME2: biochemical pActivity 7.48
- MRPL19: biochemical pActivity 6.41
- SEC13: biochemical pActivity 8.31
- HEATR6: biochemical pActivity 7.04
- ALDOA: biochemical pActivity 7.14
- TGOLN2 (trans-golgi network protein 2): biochemical pActivity 4.59
- RBM12: biochemical pActivity 6.56
- ZMPSTE24: biochemical pActivity 7.27
- GET3 (guided entry of tail-anchored proteins factor 3, ATPase): biochemical pActivity 7.78
- NOLC1: biochemical pActivity 6.75
- KNTC1: biochemical pActivity 7.27
- IPO9: biochemical pActivity 8.43
- TAOK1 (TAO kinase 1): biochemical pActivity 7.93
- ANKRD54: biochemical pActivity 7.41
- NDUFB6: biochemical pActivity 5.46
- BCL2L13: biochemical pActivity 6.58
- ERN1: biochemical pActivity 5.81
- CAPN1: biochemical pActivity 6.79
- DHCR24: biochemical pActivity 4.42
- RBM28: biochemical pActivity 5.76
- SLC3A2: biochemical pActivity 6.46
- RNF213: biochemical pActivity 6.22
- SLC1A5: biochemical pActivity 7.49
- GATAD2A: biochemical pActivity 7.39
- SF3B5: biochemical pActivity 4.47
- PCCA: biochemical pActivity 5.17
- HSD17B10: biochemical pActivity 7.29
- RPL21: biochemical pActivity 5.0
- MRPS17: biochemical pActivity 7.54
- TPM4: biochemical pActivity 5.91
- PTMA: biochemical pActivity 4.7
- RABL3: biochemical pActivity 4.65
- RPS2: biochemical pActivity 5.74
- SFXN1: biochemical pActivity 7.92
- LSM14A: biochemical pActivity 5.95
- ELOC: biochemical pActivity 6.17
- HBG2: biochemical pActivity 5.73
- RBM26: biochemical pActivity 6.04
- SAMSN1: biochemical pActivity 8.19
- SEC61A1: biochemical pActivity 7.29
- SORBS1: biochemical pActivity 4.76
- ATP1B1: biochemical pActivity 7.47
- PSMB5: biochemical pActivity 5.76
- TCOF1: biochemical pActivity 5.3
- SYMPK: biochemical pActivity 8.47
- CAP1: biochemical pActivity 4.21
- PAK6: biochemical pActivity 6.41
- CCT5: biochemical pActivity 7.29
- POLE3: biochemical pActivity 7.59
- HNRNPL: biochemical pActivity 7.38
- NAMPT (nicotinamide phosphoribosyltransferase): biochemical pActivity 8.26
- YWHAG: biochemical pActivity 6.17
- NEK7: biochemical pActivity 6.81
- CNPY3: biochemical pActivity 5.6
- CCNH: biochemical pActivity 5.0
- ECI1 (enoyl-CoA delta isomerase 1): biochemical pActivity 4.19
- PBDC1: biochemical pActivity 7.31
- PAK4: biochemical pActivity 4.82
- APOBEC3C (apolipoprotein B mRNA editing enzyme catalytic subunit 3C): biochemical pActivity 4.34
- SDAD1: biochemical pActivity 9.07
- IPO5: biochemical pActivity 6.47
- HKDC1: biochemical pActivity 5.32
- ACAD11: biochemical pActivity 6.87
- ATM: biochemical pActivity 5.7
- LMNB2: biochemical pActivity 5.79
- CSNK1G3: biochemical pActivity 5.21
- RPL22: biochemical pActivity 8.12
- UBE4A: biochemical pActivity 6.49
- ITGA6: biochemical pActivity 5.15
- TRMT1: biochemical pActivity 8.01
- VIM: biochemical pActivity 6.0
- WDR5: biochemical pActivity 7.44
- ADAR: biochemical pActivity 8.11
- CDKL5 (cyclin dependent kinase like 5): biochemical pActivity 6.32
- BRAF: biochemical pActivity 5.03
- NLN: biochemical pActivity 6.97
- ANXA1: biochemical pActivity 4.03
- HNRNPLL: biochemical pActivity 4.39
- HMOX2: biochemical pActivity 7.7
- AGK: biochemical pActivity 5.16
- PSMB4: biochemical pActivity 4.51
- PPP6C: biochemical pActivity 6.79
- EIF3I: biochemical pActivity 4.45
- CCDC22: biochemical pActivity 6.48
- NAA10: biochemical pActivity 6.09
- MRPS27: biochemical pActivity 6.08
- LNPK: biochemical pActivity 6.54
- TRIP13: biochemical pActivity 7.28
- EMC3: biochemical pActivity 8.0
- ABCD3 (ATP binding cassette subfamily D member 3): biochemical pActivity 7.56
- SRP68: biochemical pActivity 7.73
- PTK2B: biochemical pActivity 4.82
- DDX17: biochemical pActivity 4.79
- TRRAP: biochemical pActivity 5.76
- CTNNA1: biochemical pActivity 7.28
- G6PD: biochemical pActivity 6.97
- HNRNPUL2: biochemical pActivity 6.76
- TMED10 (transmembrane p24 trafficking protein 10): biochemical pActivity 4.75
- SEC23B: biochemical pActivity 7.4
- CAT: biochemical pActivity 7.24
- DRG1: biochemical pActivity 5.85
- UBASH3B: biochemical pActivity 6.24
- NANS: biochemical pActivity 7.05
- SPTBN1: biochemical pActivity 7.04
- CSTB: biochemical pActivity 4.89
- SLK: biochemical pActivity 6.78
- RPL13A: biochemical pActivity 7.15
- PSMC5: biochemical pActivity 6.35
- TERF2IP: biochemical pActivity 7.27
- CSDE1: biochemical pActivity 7.0
- LRPPRC: biochemical pActivity 5.49
- MLEC: biochemical pActivity 5.15
- NDUFS7: biochemical pActivity 5.74
- BCR: biochemical pActivity 6.39
- CNPY2: biochemical pActivity 7.81
- DYNLL1: biochemical pActivity 5.59
- EIF3H: biochemical pActivity 6.75
- SF3B3: biochemical pActivity 5.22
- CDC7: biochemical pActivity 6.1
- EBP: biochemical pActivity 7.91
- EIF4E: biochemical pActivity 6.41
- TUBA1B: biochemical pActivity 5.41
- PYM1: biochemical pActivity 5.14
- RPL5 (ribosomal protein L5): biochemical pActivity 4.94
- RPS12: biochemical pActivity 6.59
- WNK1: biochemical pActivity 5.15
- PAFAH1B3: biochemical pActivity 4.88
- CLPP: biochemical pActivity 4.75
- SQSTM1: biochemical pActivity 6.62
- H4C1: biochemical pActivity 8.01
- MCM4: biochemical pActivity 7.12
- SMC2 (structural maintenance of chromosomes 2): biochemical pActivity 7.95
- ATP6V1A: biochemical pActivity 5.79
- DPP7: biochemical pActivity 6.3
- ENO1: biochemical pActivity 7.28
- HNRNPAB: biochemical pActivity 5.87
- NES: biochemical pActivity 7.09
